CDH1 (Homo sapiens): relations recorded in MSigDB transcription factor motif sets

CDH1 has its expression controlled by MYOD1; PCBP1; STAT5B; TCF3.